Organism: Canis lupus familiaris
Source: Gene Ontology annotations
Aspect: biological process
Evidence codes: IEA electronic annotation

Genes annotated directly (2):
- TYROBP (transmembrane immune signaling adaptor TYROBP): involved in, IEA
- DCSTAMP (dendrocyte expressed seven transmembrane protein): involved in, IEA

GO term: positive regulation of macrophage fusion
Any process that activates or increases the frequency, rate or extent of macrophage fusion.
Identifier: GO:0034241
Parent terms: is a regulation of macrophage fusion; is a positive regulation of syncytium formation by plasma membrane fusion
Regulates: positively regulates macrophage fusion
